Organism: Homo sapiens
Source: ChEA3 tissue library, circulatory
Content: genes co-expressed with the factor in samples of this tissue

Co-expressed genes (300):
RETREG1, TPO, SIK1, RBM20, RORC, GPAT3, MYH7B, LMOD2, PACRG, HHATL, ITGA9, LRRC2, TXLNB, B4GALNT3, RP1-206D15.5, RPL3L, CPT1B, NR4A3, MYOM2, DIPK1C, RPL5P14, ADHFE1, ASB10, TATDN2P3, RPL21P47,
TPST2P1, LARP4P, RBM24, ASB11, TNNI3, MAN1A2P1, HMGCS2, CAV3, LRRC14B, HRC, KLF15, PAIP2B, MYOM1, TUBB4BP5, CFAP61, LRRN1, SORBS1, ART3, DUSP26, CKM, PDZD2, TMOD1, AC009313.2, GULOP, PRSS45P,
TNNC1, RP11-693N9.1, RP11-618N24.1, C10orf62, PIK3R1, SLC2A4, PLIN5, DHRS7C, DSCAML1, RPL7P3, NANOGP4, PER1, PNPLA7, KBTBD13, ABRA, CKMT2, VXN, RP11-666A20.3, SLC26A9, CTB-50L17.14, FBXO40, NDRG2, ARHGAP10, SLC19A2, QRFPR,
SLC25A4, IRS2, TBX20, KLHL38, SPHKAP, ADCY5, MTUS2, AKAP19, RP11-203L2.3, PIP5K1B, TACC2, C14orf180, FN3K, AASS, CH17-472G23.4, RD3L, MYOZ2, TESC, RP11-96A1.4, TRIM63, WNK2, MYZAP, HFM1, HMGN1P16, HIF3A,
OR6U2P, RP11-141C7.2, CTD-2183H9.7, CACNB2, RP11-56H7.2, AF121897.4, COX6A2, GPR17, CRYM, RP11-597M17.2, KLHL24, PRSS50, SLC2A3P2, RP11-507J18.1, KCNH2, PPARGC1A, TCAP, RP11-174O3.3, LARGE1, C10orf71, CBX7, SMIM5, TSPOAP1, MYH14, OBSCN,
TNNI3K, RP11-315D13.1, RP11-30P21.2, FABP3, SGIP1, KIF1A, USP2, CTNNA3, TNNT2, YBX2, GFRA1, LCN10, ADPRHL1, PRSS42P, FXYD2, PKP2, AKAP13, PRODH, RP11-83M16.4, RP11-93H12.3, CDIN1, GKAP1, SLC4A3, FNIP2, RP11-648L3.1,
ACSS1, PGAM2, CCDC141, SLC8A1, DPF3, LRRC39, ACE2, FAM151A, EPHX2, CYP2J2, LARP7P4, MYH7, PRELP, LDHD, RP11-588F10.1, SLC7A8, HSPB3, PDE7A, ZBTB16, MYL3, RP11-748L13.2, EZH1, PPARGC1B, GNG7, KLHL40,
MYBPC3, TRIM54, RNF103, PTP4A3, ALDH6A1, CPEB4, MROH5, PPP1R9A, GALNT17, SPTB, MYL2, CTNND2, CFL1P3, RP11-1082L8.1, PRSS44P, RP11-812D23.1, SLC5A1, RP11-541H12.1, EGR3, PLCXD3, SMPX, RP11-19P22.10, FILIP1, STOX2, PRKAA2,
MLIP, PFKFB2, LPL, CASZ1, LGI4, RNF207, HAND1, ZFAND5, SLC25A27, ROPN1B, MEF2A, DPY19L2, UBE2V1P7, ACOT11, SRL, ARHGAP26, CSNK1A1P1, CBLB, ATP1A3, RP11-1081M5.3, KCNQ1, PARM1, RP4-597J3.1, GRIK3, EGF,
MPPED2, PRELID1P2, MCF2L, OR6C64P, MARK3, WI2-1896O14.1, PRDM16, DUXAP5, SORBS2, ACTN2, SCN5A, RP11-50O21.1, TATDN2P1, KLHL31, CDK18, RP11-478B11.2, COQ8A, CYP4A27P, TNNT3, USP13, PLCB4, ATP8A2P2, BMPR1AP1, ZC3H6, GPRASP1,
RP11-415I12.2, RP1-302D9.5, SMYD2, MTND1P21, NMRK2, LRRN2, DMD, ADCY1, RP11-14I2.2, SLC27A6, FRMD1, TRPM7, ST8SIA5, CRY2, RGL3, RRAGD, RBFOX1, L3MBTL4, MPC1, MITF, CRYAB, GTF2IRD2, CASP9, FXYD1, RYR2,
ITGAD, MICAL3, UBAP1L, F8, CECR2, IP6K3, NRAP, RP11-65E10.1, C8orf34, POPDC2, RP11-108A14.2, UBE2L2, GTF2IRD2B, TARS3, IRX4, GRID1, ECM1P2, UNC45B, IGSF9B, ALDH1L1, APOD, GRM1, ATCAY, TANC1, DUSP1

Transcription factor: NR4A1 (nuclear receptor subfamily 4 group A member 1)
